glycogen cell differentiation involved in embryonic placenta development
Mus musculus, Gene Ontology annotations

The process in which a relatively unspecialized cell acquires specialized features of a glycogen cell of the placenta. A glycogen cell is a vacuolated glycogen-rich cell that appears in compact cell islets of the spongiotrophoblast layer.

Identifier: GO:0060709
Parent terms: is a cell differentiation involved in embryonic placenta development; part of spongiotrophoblast layer development
Aspect: biological process
Evidence codes: IMP mutant phenotype

Genes annotated directly (1):
- Akt1 (Akt serine/threonine kinase 1): acts upstream of or within, IMP (occurs in extraembryonic vascular system) PMID:12783884; IMP (occurs in placenta) PMID:12783884
